posterior nuclear complex of thalamus
Homo sapiens, Harmonizome dataset TISSUES Text-mining Tissue Protein Expression Evidence Scores

Groups of nerve cells anterior to the pulvinar, forming an ill-defined complex that receives afferents from the spinothalamic tract and superior and inferior colliculi. (BRENDA Tissue and Enzyme Source Ontology, BTO_0002462)

Set type: tissue
Association: protein-tissue associations from automated text-mining of biomedical literature
Measurement: association by text-mining

Genes (48):
- ATP6V0C (ATPase H+ transporting V0 subunit c)
- STT3A (STT3 oligosaccharyltransferase complex catalytic subunit A)
- NENF (neudesin neurotrophic factor)
- AKR7A3 (aldo-keto reductase family 7 member A3)
- MARCHF7 (membrane associated ring-CH-type finger 7)
- FZD10 (frizzled class receptor 10)
- PORCN (porcupine O-acyltransferase)
- CALCB (calcitonin related polypeptide beta)
- RXFP2 (relaxin family peptide receptor 2)
- NUCB2 (nucleobindin 2)
- SLC1A6 (solute carrier family 1 member 6)
- BCS1L (BCS1 ubiquinol-cytochrome c reductase complex chaperone)
- PVALB (parvalbumin)
- PCDH11Y (protocadherin 11 Y-linked)
- CACNA1A (calcium voltage-gated channel subunit alpha1 A)
- TH (tyrosine hydroxylase)
- PCDH11X (protocadherin 11 X-linked)
- GRM7 (glutamate metabotropic receptor 7)
- PDYN (prodynorphin)
- NMB (neuromedin B)
- NEB (nebulin)
- CDH11 (cadherin 11)
- GRM4 (glutamate metabotropic receptor 4)
- YME1L1 (YME1 like 1 ATPase)
- ATXN3 (ataxin 3)
- CALB1 (calbindin 1)
- NPY (neuropeptide Y)
- CPB2 (carboxypeptidase B2)
- FOS (Fos proto-oncogene, AP-1 transcription factor subunit)
- CALCA (calcitonin related polypeptide alpha)
- INA (internexin neuronal intermediate filament protein alpha)
- INSL3 (insulin like 3)
- IL1R1 (interleukin 1 receptor type 1)
- HEXA (hexosaminidase subunit alpha)
- GLP1R (glucagon like peptide 1 receptor)
- GRIA4 (glutamate ionotropic receptor AMPA type subunit 4)
- CALB2 (calbindin 2)
- GRM2 (glutamate metabotropic receptor 2)
- PNOC (prepronociceptin)
- CHAT (choline O-acetyltransferase)
- SYN1 (synapsin I)
- CCL21 (C-C motif chemokine ligand 21)
- GRM1 (glutamate metabotropic receptor 1)
- CTSL (cathepsin L)
- MAOA (monoamine oxidase A)
- PYY (peptide YY)
- ACHE (acetylcholinesterase (Yt blood group))
- GRIA1 (glutamate ionotropic receptor AMPA type subunit 1)
